# tenascin complex (GO:0090733)

Organism: Homo sapiens
Source: miEAA, GO Annotations indirect mature

microRNAs (28):
- hsa-miR-1250-3p
- hsa-miR-1257
- hsa-miR-1301-3p
- hsa-miR-145-5p
- hsa-miR-20b-3p
- hsa-miR-3137
- hsa-miR-3145-5p
- hsa-miR-335-5p
- hsa-miR-3606-3p
- hsa-miR-3667-3p
- hsa-miR-3686
- hsa-miR-4455
- hsa-miR-4652-3p
- hsa-miR-4666b
- hsa-miR-4732-5p
- hsa-miR-4743-3p
- hsa-miR-508-5p
- hsa-miR-509-3p
- hsa-miR-513a-3p
- hsa-miR-513c-3p
- hsa-miR-5195-3p
- hsa-miR-574-5p
- hsa-miR-580-5p
- hsa-miR-6734-3p
- hsa-miR-6818-5p
- hsa-miR-6830-3p
- hsa-miR-6832-5p
- hsa-miR-6867-5p
